intracerebral hemorrhage
Mus musculus (genes given as human orthologs), Harmonizome dataset MPO Gene-Phenotype Associations

Hemorrhage into the parenchyma of the brain. (Human Phenotype Ontology, HP_0001342)

Link: http://www.informatics.jax.org/searches/Phat.cgi?id=MP:0001916
Set type: phenotype
Association: gene-phenotype associations from phenotyping studies of knockout mice
Measurement: association by various assays depending on phenotype

Genes (33):
BIRC6, FBLN1, BRAF, SYK, PSEN1, PLAT, F3, VKORC1, JAM3, USP18, MAPK7, FLI1, YBX1, ANXA7, MSI1, COL4A1, RUNX1, CASP9, UBE4B, E2F5, LLGL1, ULK4, ADGRA2, HSF2, ITGAV,
KIF27, ITGB8, RHBDF1, NME5, CBFB, TP73, CYCS, APAF1
